GO term: cytoskeletal rearrangement involved in phagocytosis, engulfment
Species: Danio rerio
Database: Gene Ontology annotations
Description: The assembly, arrangement, or disassembly of cytoskeletal structures that is involved in the internalization of bacteria, immune complexes and other particulate matter or of an apoptotic cell by phagocytosis.
Identifier: GO:0060097
Parent terms: is a cytoskeleton organization; part of phagocytosis, engulfment
Aspect: biological process
Evidence codes: IMP mutant phenotype

Genes annotated directly (1):
- havcr1 (hepatitis A virus cellular receptor 1): acts upstream of or within, IMP PMID:24898390
